# lateral sprouting involved in lung morphogenesis

Organism: Rattus norvegicus
Source: Gene Ontology annotations
Aspect: biological process
Evidence codes: ISO sequence orthology

The process in which a branch forms along the side of the lung epithelial tube.

Genes annotated directly (2):
- Celsr1 (cadherin, EGF LAG seven-pass G-type receptor 1): acts upstream of or within, ISO
- Vangl2 (VANGL planar cell polarity protein 2): acts upstream of or within, ISO

Identifier: GO:0060490
Parent terms: is a lateral sprouting from an epithelium; part of epithelial tube branching involved in lung morphogenesis
